Organism: Homo sapiens
Source: Enrichr library UK Biobank GWAS v1
Set type: genes mapped to variants associated with a trait
Resource: https://www.ukbiobank.ac.uk/tag/gwas/

Genes (84):
- LINC01556 (long independently transcribed non-coding RNA 1556)
- ATP5MC3 (ATP synthase membrane subunit c locus 3)
- TRIM26 (tripartite motif containing 26)
- RAB19 (RAB19, member RAS oncogene family)
- RPP40 (ribonuclease P/MRP subunit p40)
- PABPC5 (poly(A) binding protein cytoplasmic 5)
- NDST3 (N-deacetylase and N-sulfotransferase 3)
- SVOPL (SVOP like)
- H2BC7 (H2B clustered histone 7)
- CDRT15L2 (CMT1A duplicated region transcript 15 like 2)
- EFR3B (EFR3 homolog B)
- YTHDF3 (YTH N6-methyladenosine RNA binding protein F3)
- NBEA (neurobeachin)
- SLC24A2 (solute carrier family 24 member 2)
- APOC1 (apolipoprotein C1)
- CYP27C1 (cytochrome P450 family 27 subfamily C member 1)
- SIX3 (SIX homeobox 3)
- PTGS2 (prostaglandin-endoperoxide synthase 2)
- GUCY2C (guanylate cyclase 2C)
- EPAS1 (endothelial PAS domain protein 1)
- C2 (complement C2)
- NRG1 (neuregulin 1)
- HLA-DQA1 (major histocompatibility complex, class II, DQ alpha 1)
- RABGAP1L (RAB GTPase activating protein 1 like)
- DNAH5 (dynein axonemal heavy chain 5)
- SALL3 (spalt like transcription factor 3)
- FOXP1 (forkhead box P1)
- PRSS8 (serine protease 8)
- NR2F1 (nuclear receptor subfamily 2 group F member 1)
- TAPBP (TAP binding protein)
- SEMA6D (semaphorin 6D)
- FBXO15 (F-box protein 15)
- MAGEC2 (MAGE family member C2)
- BCL11A (BCL11 transcription factor A)
- AGBL1 (AGBL carboxypeptidase 1)
- EXT1 (exostosin glycosyltransferase 1)
- ADAM18 (ADAM metallopeptidase domain 18)
- GABRB2 (gamma-aminobutyric acid type A receptor subunit beta2)
- SEMA3C (semaphorin 3C)
- NECTIN2 (nectin cell adhesion molecule 2)
- SMIM21 (small integral membrane protein 21)
- CUX1 (cut like homeobox 1)
- GRIN2A (glutamate ionotropic receptor NMDA type subunit 2A)
- WDR44 (WD repeat domain 44)
- ERCC4 (ERCC excision repair 4, endonuclease catalytic subunit)
- STATH (statherin)
- GSDMC (gasdermin C)
- SHISA5 (shisa family member 5)
- UBD (ubiquitin like modifier D)
- NCKAP5 (NCK associated protein 5)
- TRIM39 (tripartite motif containing 39)
- SLITRK1 (SLIT and NTRK like family member 1)
- APOE (apolipoprotein E)
- IRX1 (iroquois homeobox 1)
- ACACA (acetyl-CoA carboxylase alpha)
- LRRC4C (leucine rich repeat containing 4C)
- GDPD3 (glycerophosphodiester phosphodiesterase domain containing 3)
- ABCC2 (ATP binding cassette subfamily C member 2)
- SH3RF3 (SH3 domain containing ring finger 3)
- GPC5 (glypican 5)
- CPED1 (cadherin like and PC-esterase domain containing 1)
- POM121L2 (POM121 transmembrane nucleoporin like 2)
- TSNARE1 (t-SNARE domain containing 1)
- TMEM170B (transmembrane protein 170B)
- C6orf15 (chromosome 6 open reading frame 15)
- EXOC4 (exocyst complex component 4)
- OR12D3 (olfactory receptor family 12 subfamily D member 3)
- ZSCAN31 (zinc finger and SCAN domain containing 31)
- MYO18B (myosin XVIIIB)
- TMEM219 (transmembrane protein 219)
- C2CD4C (C2 calcium dependent domain containing 4C)
- ZSCAN9 (zinc finger and SCAN domain containing 9)
- ZNF322 (zinc finger protein 322)
- STT3B (STT3 oligosaccharyltransferase complex catalytic subunit B)
- PCGF3 (polycomb group ring finger 3)
- PMP22 (peripheral myelin protein 22)
- FGF8 (fibroblast growth factor 8)
- CCDC178 (coiled-coil domain containing 178)
- H2BC13 (H2B clustered histone 13)
- ZSCAN16 (zinc finger and SCAN domain containing 16)
- ALG12 (ALG12 alpha-1,6-mannosyltransferase)
- PRSS16 (serine protease 16)
- CLASP1 (cytoplasmic linker associated protein 1)
- CEBPA (CCAAT enhancer binding protein alpha)

Gene set: Time to complete round 400 raw
